Organism: Xenopus tropicalis
Source: Gene Ontology annotations
Aspect: molecular function
Evidence codes: IBA biological aspect of ancestor

Genes annotated directly (2):
- abhd15 (abhydrolase domain containing 15): enables, IBA
- LOC100492072 (abhydrolase domain containing 15): enables, IBA

Further genes annotated to more specific terms (5):
- abhd2 (abhydrolase domain containing 2)
- abhd1 (abhydrolase domain containing 1)
- cel (carboxyl ester lipase, gene 1)
- siae (sialic acid acetylesterase)
- abhd3 (abhydrolase domain containing 3)

GO term: short-chain carboxylesterase activity
Catalysis of the reaction: a carboxylic ester + H2O = an alcohol + a carboxylic anion, where the carboxylic chain has 8 or fewer carbon atoms.
Identifier: GO:0034338
Parent terms: is a carboxylic ester hydrolase activity
Child terms with annotated genes: acetylesterase activity (5)
